# melanosome transport (GO:0032402)

Organism: Danio rerio
Source: FishEnrichr library GO Biological Process GeneRIF
Set type: genes linked to the term through PubMed papers that mention both

Genes (15):
arl6, atp6v1aa, bbs1, bbs4, bbs7, cep131, cep290, creb3l2, dzank1, kif3a, ninl, oca2, prickle2b, slc45a2, vps11
